# modification of postsynaptic structure (GO:0099010)

Organism: Mus musculus
Source: miEAA, GO Annotations indirect mature

microRNAs (7):
mmu-miR-136-5p, mmu-miR-19b-3p, mmu-miR-24-3p, mmu-miR-301b-3p, mmu-miR-425-5p, mmu-miR-758-3p, mmu-miR-9-5p
